Gene list: aerobic respiration (GO:0009060)
Species: Saccharomyces cerevisiae
Database: YeastEnrichr library GO Biological Process 2018
Set type: genes annotated to a Gene Ontology biological process

Genes (50):
- SDH2 (succinate dehydrogenase iron-sulfur protein subunit SDH2)
- RMD9 (Rmd9p)
- QCR6 (ubiquinol--cytochrome-c reductase subunit 6)
- COB (cytochrome b)
- OAR1 (3-oxoacyl-)
- MBR1 (Mbr1p)
- COX2 (cytochrome c oxidase subunit 2)
- COX20 (Cox20p)
- JAC1 (J-type chaperone JAC1)
- PET20 (Pet20p)
- MDH1 (malate dehydrogenase MDH1)
- AI4 (intron-encoded DNA endonuclease aI4)
- ALG6 (dolichyl-P-Glc:Man(9)GlcNAc(2)-PP-dolichol alpha-1,3-glucosyltransferase)
- CBP1 (Cbp1p)
- QCR7 (ubiquinol--cytochrome-c reductase subunit 7)
- RSF1 (Rsf1p)
- ETR1 (enoyl-)
- COX11 (Cox11p)
- NCA2 (Nca2p)
- MIX14 (Mix14p)
- COX4 (cytochrome c oxidase subunit IV)
- AI5_ALPHA (intron-encoded DNA endonuclease aI5 alpha)
- PUF3 (mRNA-binding protein PUF3)
- QCR2 (ubiquinol--cytochrome-c reductase subunit 2)
- COQ5 (2-hexaprenyl-6-methoxy-1,4-benzoquinone methyltransferase)
- COX3 (cytochrome c oxidase subunit 3)
- COR1 (ubiquinol--cytochrome-c reductase subunit COR1)
- QCR8 (ubiquinol--cytochrome-c reductase subunit 8)
- RIP1 (ubiquinol--cytochrome-c reductase catalytic subunit RIP1)
- AI3 (intron-encoded DNA endonuclease aI3)
- AAC1 (ADP/ATP carrier protein AAC1)
- SLS1 (Sls1p)
- QCR10 (ubiquinol--cytochrome-c reductase subunit 10)
- QCR9 (ubiquinol--cytochrome-c reductase subunit 9)
- IPP1 (inorganic diphosphatase IPP1)
- MIX17 (Mix17p)
- MAS1 (mitochondrial processing peptidase)
- PET9 (ADP/ATP carrier protein PET9)
- AAG1 (TORC1-signaling effector AAG1)
- PPA2 (inorganic diphosphatase PPA2)
- MAM33 (Mam33p)
- ALG7 (UDP-N-acetylglucosamine--dolichyl-phosphate N-acetylglucosaminephosphotransferase)
- COX13 (cytochrome c oxidase subunit VIa)
- GDS1 (Gds1p)
- ADE16 (bifunctional phosphoribosylaminoimidazolecarboxamide formyltransferase/IMP cyclohydrolase ADE16)
- COX17 (copper metallochaperone COX17)
- RIB3 (3,4-dihydroxy-2-butanone-4-phosphate synthase RIB3)
- COX1 (cytochrome c oxidase subunit 1)
- ISF1 (Isf1p)
- PAH1 (phosphatidate phosphatase PAH1)
